Organism: Caenorhabditis elegans
Source: WormEnrichr library GO Molecular Function GeneRIF Predicted zscore
Set type: genes predicted for the term from their co-expression with genes already linked to it

Genes (200):
bet-2, zen-4, snpc-4, cdc-25.2, bmk-1, tlk-1, ced-4, bltp-2, znf-236, teg-4, smc-3, cam-1, trr-1, rgr-1, apc-1, lsy-12, cdl-1, let-526, par-2, pqn-65, swsn-2.2, isw-1, F31A3.5, asd-1, ztf-8,
scc-1, unc-40, pole-1, glel-1, tag-266, lsd-1, athp-2, lin-65, cnt-2, cbp-1, nrd-1, npp-6, soap-1, citk-2, rbr-2, hmp-2, tim-1, C32D5.10, scc-3, mab-20, srgp-1, npp-10, attf-2, sop-3, R09F10.3,
hrpu-1, daf-1, top-2, pqe-1, ergo-1, dpy-21, tra-2, ing-3, sin-3, phf-15, T26A5.6, Y119C1A.1, set-2, icp-1, Y79H2A.3, xpo-1, cdc-5L, snrp-200, cpsf-1, dnj-5, chd-3, gon-14, prp-8, lin-49, slr-2,
ani-1, K04C1.2, F46B6.5, mcm-7, orc-4, lem-4, W05H9.4, trcs-2, smk-1, mig-38, ddx-17, dsh-2, swsn-7, pqn-59, set-16, htz-1, dog-1, emb-5, swsn-1, aph-1, apr-1, ten-1, rif-1.1, ythc-2, pbrm-1,
F25B4.3, nurf-1, C41D11.3, secs-1, spat-3, unc-71, attf-3, tba-1, gfl-1, C50F2.2, ama-1, jhdm-1, rig-4, melo-1, smc-4, atm-1, cls-3, gei-8, noca-1, nhr-20, meg-2, rpi-2, cfp-1, npp-3, egl-27,
sftb-1, rha-1, rsa-2, kle-2, edc-4, picc-1, wnk-1, dcr-1, patr-1, athp-1, apc-17, ccep-97, amx-1, ced-9, efn-4, F16B12.6, brf-1, eri-1, mcd-1, W05H9.2, chd-7, ulp-2, vab-1, smgl-2, mtm-3,
adr-1, C49F5.6, pcmd-1, coh-1, tbck-1, lag-1, pis-1, alg-2, tam-1, hsr-9, fcd-2, lin-13, npp-8, nono-1, sur-2, gei-4, cyk-4, panl-3, sumv-1, spr-5, gon-4, ubr-5, jmjd-2, hcp-6, aap-1,
capg-1, sup-17, citk-1, baz-2, him-1, B0511.12, gei-6, lex-1, dcap-2, ham-3, pig-1, dpy-28, mep-1, mes-4, sdc-1, K06B9.4, phf-10, C50B6.3, usp-46, F12F6.1, gldr-2, csb-1, tol-1, mes-3, npp-21

Gene list: DNA secondary structure binding (GO:0000217)
